GO term: cytoplasmic exosome (RNase complex)
Species: Homo sapiens
Database: Gene Ontology annotations
Description: A ribonuclease complex that has 3-prime to 5-prime processive hydrolytic exoribonuclease activity producing 5-prime-phosphomonoesters. Participates in a multitude of cellular RNA processing and degradation events preventing nuclear export and/or translation of aberrant RNAs. Restricted to processing linear and circular single-stranded RNAs (ssRNA) only. RNAs with complex secondary structures may have to be unwound or pre-processed by co-factors prior to entering the complex, esp if the 3-prime end is structured.
Identifier: GO:0000177
Synonyms: cytoplasmic exosome (ribonuclease complex); cytoplasmic exosome multienzyme ribonuclease complex; prokaryotic exosome multienzyme ribonuclease complex
Parent terms: is a exosome (RNase complex); part of cytoplasm
Aspect: cellular component
Evidence codes: IBA biological aspect of ancestor; IDA direct assay; IEA electronic annotation; ISS sequence or structural similarity; NAS non-traceable author statement

Genes annotated directly (14):
- CARHSP1 (calcium regulated heat stable protein 1): colocalizes with, ISS; IEA
- DIS3 (DIS3 exosome endoribonuclease and 3'-5' exoribonuclease): part of, IBA
- DIS3L (DIS3 like exosome 3'-5' exoribonuclease): part of, IDA PMID:20531386; NAS PMID:20531386; IDA PMID:20531389; IBA
- EXOSC1 (exosome component 1): part of, NAS PMID:20531386; IBA
- EXOSC10 (exosome component 10): part of, NAS PMID:20531386
- EXOSC2 (exosome component 2): part of, NAS PMID:20531386; IBA
- EXOSC3 (exosome component 3): part of, IDA PMID:11110791; NAS PMID:20531386; IBA
- EXOSC4 (exosome component 4): part of, NAS PMID:20531386; IBA
- EXOSC5 (exosome component 5): part of, NAS PMID:20531386; IBA
- EXOSC6 (exosome component 6): part of, NAS PMID:20531386; IBA
- EXOSC7 (exosome component 7): part of, NAS PMID:20531386; IBA
- EXOSC8 (exosome component 8): part of, NAS PMID:20531386; IBA
- EXOSC9 (exosome component 9): part of, NAS PMID:20531386; IBA
- GTPBP1 (GTP binding protein 1): part of, ISS; IEA
